Organism: Homo sapiens
Source: DisGeNET, all sources
Class: Neoplastic Process

Score 0.3 or more (5):
AIP, GH1, GNAS, PRL, GPR101

Score below 0.1, mostly text-mined (13):
- ETV6 (ETS variant transcription factor 6)
- NTRK3 (neurotrophic receptor tyrosine kinase 3)
- BRAF (B-Raf proto-oncogene, serine/threonine kinase)
- CD28 (CD28 molecule)
- CDKN1B (cyclin dependent kinase inhibitor 1B)
- CTAG1B (cancer/testis antigen 1B)
- CXCL10 (C-X-C motif chemokine ligand 10)
- MEN1 (menin 1)
- NTF3 (neurotrophin 3)
- PITX1 (paired like homeodomain 1)
- CTAG2 (cancer/testis antigen 2)
- CXCL16 (C-X-C motif chemokine ligand 16)
- CTAG1A (cancer/testis antigen 1A)

Disease: Somatotrophinoma, Familial
UMLS: C3489630
